GO term: fatty-acyl-CoA catabolic process
Species: Danio rerio
Database: Gene Ontology annotations
Description: The chemical reactions and pathways resulting in the breakdown of a fatty-acyl-CoA, any derivative of coenzyme A in which the sulfhydryl group is in thiolester linkage with a fatty-acyl group.
Identifier: GO:0036115
Synonyms: fatty-acyl-CoA breakdown; fatty-acyl-CoA catabolism; fatty-acyl-CoA degradation
Parent terms: is a fatty-acyl-CoA metabolic process; is a sulfur compound catabolic process; is a purine-containing compound catabolic process; is a nucleoside phosphate catabolic process; is a fatty acid derivative catabolic process
Aspect: biological process
Evidence codes: ISS sequence or structural similarity

Genes annotated directly (1):
- fitm2 (fat storage inducing transmembrane protein 2): involved in, ISS
